# proteasome core complex, beta-subunit complex

Organism: Aspergillus nidulans FGSC A4
Source: Gene Ontology annotations
Aspect: cellular component
Evidence codes: IBA biological aspect of ancestor; IEA electronic annotation

The proteasome core subcomplex that constitutes the two inner rings of the proteasome core complex. An example of this component is found in Mus musculus.

Genes annotated directly (2):
- ANIA_03493 (proteasome core particle subunit beta-6-like protein): part of, IBA
- prs3 (proteasome core particle subunit beta 6 inpE): part of, IBA

Genes annotated directly: part of, IBA; IEA (6):
pre1 pre2 pre3 pre4 pup1 pup3

Identifier: GO:0019774
Parent terms: is a protein-containing complex; part of intracellular anatomical structure; part of proteasome core complex
